Organism: Rattus norvegicus
Source: miEAA, RNALocate precursor

microRNAs (2):
rno-mir-132, rno-mir-134

microRNA set: Dendrite
